NALM19 HAEMATOPOIETIC AND LYMPHOID TISSUE
Homo sapiens, Enrichr library Cancer Cell Line Encyclopedia

Set type: genes highly expressed in a cancer cell line relative to other lines
Resource: https://portals.broadinstitute.org/ccle/home

Genes (194):
SEPTIN1, ABHD17B, ADARB1, ADGRF3, AEBP1, ANGPTL7, ANKMY1, ANXA2R, APBB1IP, ARID1B, ARL9, ARMH1, ARPP21, BACH2, BCAS4, BCL2, BEST3, BLNK, C21orf58, CAPSL, CARINH, CARMIL2, CCDC149, CCDC69, CCDC81,
CCL25, CCNJ, CD19, CD1C, CD22, CD38, CD72, CD96, CDK9, CEACAM21, CIAO3, CLEC2D, CLECL1, CNOT8, COX8C, CRAMP1, CST9, CTNNBL1, CXCR2, DDO, DIRAS1, DNTT, DOK3, DRAXIN, E2F2,
EBF1, EIPR1, ERG, FBXW4P1, FCMR, FGFBP2, FLJ32255, FLT3, FMO1, FMO4, FPGS, GAB1, GOLGA2P5, GPR18, HAR1A, HIVEP2, HLX, HMHB1, HMX2, HNRNPH1, HPS4, HTR1F, ICOS, IGHD, IGHM,
IGLL1, IKZF1, IL18BP, IRAG2, KCNK12, KCNMB1, KCNMB2, L3MBTL4, LAMP5, LCK, LCN10, LCN8, LDLRAD4, LEF1, LILRA2, LILRB1, LILRB4, LINC00163, LINC01122, LINC02909, LOC100130458, LOC100130503, LOC100131733, LOC100329135, LOC100505657,
LOC100506405, LOC100506983, LOC100507034, LOC100507043, LOC100507049, LOC100507254, LOC100507392, LOC100652740, LOC100653021, LOC641518, LOC648987, LOC728175, LPAR5, LRFN2, LRRC70, LRRC8C-DT, LY86, MDM2, MED12L, MEF2C, MIR9-2HG, MMP11, MROH8, MTUS2, NADK2,
NEGR1, NELL1, NIBAN3, NOG, NOP53, OR10A4, OR7D2, OSR2, P2RX1, PAN3, PAN3-AS1, PAOX, PARP15, PBX3, PDPN, PHLPP1, PITPNM2, PLCB1, POLH, POLR1F, PPP2R5C, PRM2, PROM1, PTGER4, PTK2B,
PYHIN1, QRSL1, RAG2, RCSD1, RFC5, RRN3P3, RUNX1, SAP30L, SCARF1, SCML4, SELL, SH2D3C, SLC22A16, SLC35E3, SLC7A3, SNX20, SNX22, SPINK2, SSR4P1, ST3GAL3, STIM2, TAFA2, TAPT1, TBC1D14, TBCC,
TBL1Y, TCL1A, TFDP2, UBASH3B, VAT1L, VENTX, VPREB1, VWCE, YPEL1, ZAN, ZAP70, ZCCHC7, ZFP2, ZKSCAN8, ZNF22-AS1, ZNF646, ZNF70, ZNF771, ZSCAN4
